GO term: dopaminergic neuron differentiation
Species: Xenopus laevis
Database: Gene Ontology annotations
Description: The process in which a neuroblast acquires the specialized structural and functional features of a dopaminergic neuron, a neuron that secretes dopamine.
Identifier: GO:0071542
Parent terms: is a neuron differentiation
Aspect: biological process
Evidence codes: IEA electronic annotation

Genes annotated directly (3):
- lmx1a.L (LIM homeobox transcription factor 1 alpha L homeolog): acts upstream of or within, IEA
- lmx1a.S (LIM homeobox transcription factor 1 alpha S homeolog): acts upstream of or within, IEA
- lrp6.L (LDL receptor related protein 6 L homeolog): acts upstream of or within, IEA
